COMPARTMENTS Curated Protein Localization Evidence Scores
Organism: Homo sapiens
Source: Harmonizome
protein subcellular localization evidence scores by manual literature curation

synaptobrevin 2-snap-25-syntaxin-1a complex: SNAP25, NAPB, NAPA, STX1A
  A SNARE complex that contains synaptobrevin 2 (VAMP2), SNAP-25, and syntaxin 1a (or orthologs thereof). (Gene Ontology, GO_0070044)
rsf complex: RSF1, SMARCA5
  An ISWI complex that contains an ATPase subunit of the ISWI family (SNF2H in mammals) and an RSF1 homolog. It mediates nucleosome deposition and generates regularly spaced nucleosome arrays. In mammals, RSF is involved in regulation of transcription from RNA polymerase II promoters). (Gene Ontology, GO_0031213)
glucosidase ii complex: GANAB
  A heterodimeric complex that catalyzes the trimming of glucose residues from N-linked core glycans on newly synthesized glycoproteins. (Gene Ontology, GO_0017177)
laminin-5 complex: LAMB3, LAMC2, LAMA3, LAMA5
  A laminin complex composed of alpha3, beta3 and gamma2 polypeptide chains. (Gene Ontology, GO_0005610)
tubulin complex: MAPT, TUBB4B
  A heterodimer of tubulins alpha and beta that constitutes the protomer for microtubule assembly. (Gene Ontology, GO_0045298)
soss complex: NABP2, NABP1, INTS3, INIP
  A protein complex that functions downstream of the MRN complex to promote DNA repair and the G2/M checkpoint. The SOSS complex associates with single-stranded DNA at DNA lesions and is composed of SOSS-B (SOSS-B1/OBFC2B or SOSS-B2/OBFC2A), SOSS-A/INTS3 and SOSS-C/C9orf80. (Gene Ontology, GO_0070876)
viral envelope: ERV3-1, ERVFRD-1, ERVW-1
  The lipid bilayer of a virion that surrounds the protein capsid. May also contain glycoproteins. (Gene Ontology, GO_0019031)
collagen type xiv trimer: COL14A1
  A collagen homotrimer of alpha1(XIV) chains; type XIV collagen triple helices may link sheet-forming or fibrillar collagens to other structures. (Gene Ontology, GO_0005596)
endothelial microparticle: ANXA5, ENG
  A blood microparticle that is derived from, and contains membrane receptors as well as other proteins characteristic of, an endothelial cell. (Gene Ontology, GO_0072563)
pcaf complex: TADA2A, TRRAP, TAF9, KAT2B, TAF12, TAF10
  A large multiprotein complex that possesses histone acetyltransferase activity and is involved in regulation of transcription. The composition is similar to that of the SAGA complex, but includes fewer Spt and Ada proteins, and more TAFs. (Gene Ontology, GO_0000125)
astrocyte end-foot: ADGRG1
  Terminal process of astrocyte abutting non-neuronal surfaces in the brain. (Gene Ontology, GO_0097450)
smc5-smc6 complex: NSMCE3, NSMCE1, NSMCE2, SMC5, SMC6, NSMCE4A
  A conserved complex that contains a heterodimer of SMC proteins (Smc5p and Smc6p, or homologs thereof) and several other proteins, and is involved in DNA repair and maintaining cell cycle arrest following DNA damage. In S. cerevisiae, this is an octameric complex called Mms21-Smc5-Smc6 complex, with at least five of its subunits conserved in fission yeast and humans. (Gene Ontology, GO_0030915)
atg1/ukl1 signaling complex: ULK2, ULK3, ULK1, ATG13
  A protein complex consisting of ATG1/UKL1 and ATG13 along with other proteins that regulate its function (e.g. ATG17 in yeast). This complex has serine/threonine protein kinase activity and is involved in autophagosome formation. (Gene Ontology, GO_0034273)
synaptobrevin 2-snap-25-syntaxin-1a-complexin i complex: SNAP25, CPLX1, STX1A
  A SNARE complex that contains synaptobrevin 2 (VAMP2), SNAP-25, syntaxin 1a, and complexin I (or orthologs thereof). (Gene Ontology, GO_0070032)
noc4p-nop14p complex: NOP14
  A heterodimer associated with precursors of the eukaryotic small ribosomal subunit, including the 90S preribosome; involved in small subunit biogenesis. (Gene Ontology, GO_0030692)
retromer complex: TBC1D5, VPS35, DENND4C, SNX2, SNX1
  A conserved multimeric membrane-associated complex involved in retrograde transport from endosomes to the Golgi apparatus. For example, the budding yeast retromer comprises Vps35p, Vps29p, Vps26p, Vps5p, and Vps17p. (Gene Ontology, GO_0030904)
torc2 complex: RICTOR, TTI1, MTOR, PRR5L, TELO2, ARHGAP8
  A protein complex that contains at least TOR (target of rapamycin) and Rictor (rapamycin-insensitive companion of TOR), or orthologs of, in complex with other signaling components. Mediates the phosphorylation and activation of PKB (also called AKT). In Saccharomyces, the complex contains Avo1p, Avo2p, Tsc11p, Lst8p, Bit61p, Slm1p, Slm2p, and Tor2p. (Gene Ontology, GO_0031932)
post-mrna release spliceosomal complex: TFIP11, GCFC2
  A spliceosomal complex that is formed following the release of the spliced product from the post-spliceosomal complex and contains the excised intron and three snRNPs, including U5. (Gene Ontology, GO_0071014)
nuclear proteasome complex: PSMC5
  A proteasome found in the nucleus of a cell. (Gene Ontology, GO_0031595)
syntrophin complex: SNTA1, DMD, SNTG1, SNTG2
  A protein complex that includes alpha-, beta1-, beta2-syntrophins and syntrophin-like proteins; the syntrophin complex binds to the second half of the carboxy-terminal domain of dystrophin; also associates with neuronal nitric oxide synthase. (Gene Ontology, GO_0016013)
subapical complex: NHERF4
  The most apical region of the lateral plasma membrane of an invertebrate epithelial cell. The subapical complex lies above the zonula adherens and the septate junction, and is comparable to the position of the tight junction of vertebrate cells. (Gene Ontology, GO_0035003)
hops complex: VPS39, VPS18, VPS11, VPS41, VPS16
  A multimeric protein complex that associates with the vacuolar membrane, late endosomal (multivesicular body) and lysosomal membranes. HOPS is a tethering complex involved in vesicle fusion. (Gene Ontology, GO_0030897)
iga immunoglobulin complex, circulating: IGHA2, IGHA1, JCHAIN, IGKV3-20
  A protein complex composed of two identical immunoglobulin heavy chains of an IgA isotype and two identical immunoglobulin light chains, held together by disulfide bonds, sometimes complexed with J chain or J chain and secretory component, and present in the extracellular space, in mucosal areas or other tissues, or circulating in the blood or lymph. (Gene Ontology, GO_0071746)
micro-ribonucleoprotein complex: AGO1, AGO2, TNRC6A, AGO4, AGO3
  A complex containing both protein and micro-RNA (miRNA) molecules. miRNAs are approximately 22 nucleotide noncoding RNAs derived from endogenous genes; they are processed from the stem of a longer hairpin like structure termed a pre-miRNA. (Gene Ontology, GO_0035068)
collagen type ix trimer: COL9A1, COL9A2, COL9A3
  A collagen heterotrimer containing type IX alpha chains in alpha1(IX)alpha2(IX)alpha3(IX) trimers; type IX collagen triple helices associate to form a structure that links glycosaminoglycans to type II collagen fibrils. (Gene Ontology, GO_0005594)
external encapsulating structure part: CRIPTO, ITGA2, DAG1, P2RX1, SLC11A1, SGMS2
  Any constituent part of an external encapsulating structure, a structure that lies outside the plasma membrane and surrounds the entire cell. (Gene Ontology, GO_0044462)
endopeptidase clp complex: CLPX, CLPP
  A protein complex comprised of members of the ClpX, ClpC, ClpD, ClpP or ClpR protein families. ClpPs are the proteolytic subunit of active complexes, and ClpA and ClpX form the regulatory subunits. Enzymatically active and inactive complexes can form. (Gene Ontology, GO_0009368)
axon hillock: SPTBN4, NDEL1, AURKA, TPX2, PRKCZ, CCK
  Portion of the neuronal cell soma from which the axon originates. (Gene Ontology, GO_0043203)
mutsbeta complex: MSH2, MSH3
  A heterodimer involved in binding to and correcting insertion/deletion mutations. In human the complex consists of two subunits, MSH2 and MSH3. (Gene Ontology, GO_0032302)
procollagen-proline 4-dioxygenase complex: P4HB, P4HA2, P4HA1
  A protein complex that catalyzes the formation of procollagen trans-4-hydroxy-L-proline and succinate from procollagen L-proline and 2-oxoglutarate, requiring Fe2+ and ascorbate. Contains two alpha subunits that contribute to most parts of the catalytic sites, and two beta subunits that are identical to protein-disulfide isomerase. (Gene Ontology, GO_0016222)
